autosomal dominant intellectual developmental disorder 65
Homo sapiens, Alliance of Genome Resources disease annotations

An autosomal dominant intellectual developmental disorder characterized by delayed motor and speech acquisition, variably impaired intellectual development, and behavioral abnormalities that has material basis in heterozygous mutation in the KDM4B gene on chromosome 19p13.

Identifier: DOID:0061038
Synonyms: autosomal dominant mental retardation 65; MRD65
Parent terms: is a autosomal dominant intellectual developmental disorder
Evidence codes: IAGP association of genotype and phenotype

Associated genes (1):
- KDM4B (lysine demethylase 4B): implicated, IAGP
